Organism: Homo sapiens
Source: miEAA, NPInter mature

microRNAs (12):
- hsa-miR-127-3p
- hsa-miR-1276
- hsa-miR-1321
- hsa-miR-3120-3p
- hsa-miR-330-3p
- hsa-miR-4311
- hsa-miR-508-3p
- hsa-miR-548b-3p
- hsa-miR-548m
- hsa-miR-570-3p
- hsa-miR-589-3p
- hsa-miR-944

microRNA set: LCTL
